Gene set: Depressive Disorder, Treatment-Resistant
Species: Homo sapiens
Database: Enrichr library DisGeNET
Set type: genes associated with a disease
Resource: https://www.disgenet.org

Genes (13):
HTR1A, GRIN2B, SLC6A4, BDNF, TNF, FAS, MAOA, SLC6A2, RGS4, MAP2K1, PSMD13, VEGFA, NTRK2
